Set: atg12
Organism: Homo sapiens
Source: Harmonizome dataset GeneRIF Biological Term Annotations
Set type: biological term
Association: gene-biological term associations from literature-supported statements describing functions of genes
Measurement: association by literature curation
autophagy related 12. Autophagy is a process of bulk protein degradation in which cytoplasmic components, including organelles, are enclosed in double-membrane structures called autophagosomes and delivered to lysosomes or vacuoles for degradation. ATG12 is the human homolog of a yeast protein involved in autophagy (Mizushima et al., 1998 [PubMed 9852036]).[supplied by OMIM, Mar 2008] (NCBI Entrez Gene Database, 9140)

Genes (10):
- ATG12 (autophagy related 12)
- ATG12P1 (autophagy related 12 pseudogene 1)
- ATG3 (autophagy related 3)
- ATG5 (autophagy related 5)
- ATG7 (autophagy related 7)
- ERBB2 (erb-b2 receptor tyrosine kinase 2)
- KAT2A (lysine acetyltransferase 2A)
- MAP1LC3A (microtubule associated protein 1 light chain 3 alpha)
- MAP1LC3B (microtubule associated protein 1 light chain 3 beta)
- MIR23B (microRNA 23b)
